Organism: Sus scrofa
Source: Gene Ontology annotations
Aspect: biological process
Evidence codes: IEA electronic annotation

Genes annotated directly (2):
- IL29 (interleukin 29 (interferon, lambda 1)): involved in, IEA
- LEF1 (lymphoid enhancer binding factor 1): involved in, IEA

GO term: negative regulation of interleukin-5 production
Any process that stops, prevents, or reduces the frequency, rate, or extent of interleukin-5 production.
Identifier: GO:0032714
Synonyms: down regulation of interleukin-5 production; down-regulation of interleukin-5 production; downregulation of interleukin-5 production; negative regulation of IL-5 production
Parent terms: is a negative regulation of cytokine production; is a regulation of interleukin-5 production
Regulates: negatively regulates interleukin-5 production
